Compounds and their targets, DGIdb
Organism: Homo sapiens

Resorcinol compound 8: TYR (TTD)
Thiazolidine derivative 1: TYR (TTD)
Thiazolidine derivative 2: TYR (TTD)
Thiazoline derivative 2: TYR (TTD)
Benzoic acid linked peptide analog 1: TYR (TTD)
Benzoic acid linked peptide analog 6: TYR (TTD)
Benzothiazole analog 3: TYR (TTD)
Benzothiazole analog 4: TYR (TTD)
Beta-phenyl-alpha,beta-unsaturated carbonyl derivative 3: TYR (TTD)
Beta-phenyl-alpha,beta-unsaturated carbonyl derivative 5: TYR (TTD)
Beta-phenyl-alpha,beta-unsaturated carbonyl derivative 7: TYR (TTD)
Cyclohexyl carbamate derivative 7: TYR (TTD)
Diamine derivative 3: TYR (TTD)
Monoamine derivative 2: TYR (TTD)
Monoamine derivative 4: TYR (TTD)
P-coumaric acid derivative 1: TYR (TTD)
P-coumaric acid derivative 3: TYR (TTD)
P-coumaric acid derivative 5: TYR (TTD)
PMID26815044-Compound-114: TYR (TTD)
PMID26815044-Compound-118: TYR (TTD)
PMID26815044-Compound-31: TYR (TTD)
PMID26815044-Compound-48: TYR (TTD)
PMID26815044-Compound-64: TYR (TTD)
PMID26815044-Compound-I: TYR (TTD)
Polyhydroxy benzamide derivative 3: TYR (TTD)
Resorcinol compound 12: TYR (TTD)
Resorcinol compound 13: TYR (TTD)
Resorcinol compound 2: TYR (TTD)
Resorcinol compound 21: TYR (TTD)
Resorcinol compound 25: TYR (TTD)
Resorcinol compound 32: TYR (TTD)
Resorcinol compound 33: TYR (TTD)
Thiazole derivative 1: TYR (TTD)
Thiazoline derivative 1: TYR (TTD)
MEQUINOL: TYR (inhibitor; ChEMBL)
ARBUTIN: TYR (inhibitor; ChEMBL)
MONOBENZONE: TYR (inhibitor; ChEMBL, TTD); NFE2L2 (DTC); CYP1A2 (DTC)
PROTEIN S: TYRO3 (GuideToPharmacology); AXL (GuideToPharmacology)
US10053465, 12: TYRO3 (TTD)
US10053465, 8: TYRO3 (TTD)
